Organism: Mus musculus
Source: Gene Ontology annotations
Aspect: biological process
Evidence codes: IBA biological aspect of ancestor; IEA electronic annotation; IMP mutant phenotype; ISO sequence orthology; ISS sequence or structural similarity

Genes annotated directly (9):
- Umod (uromodulin): acts upstream of or within, IMP PMID:17264314
- Aqp3 (aquaporin 3): involved in, IEA
- Aqp9 (aquaporin 9): involved in, ISS; IEA; ISO
- Aqp8 (aquaporin 8): involved in, IEA
- Pou3f3 (POU domain, class 3, transcription factor 3): acts upstream of or within, IMP PMID:17264314
- Slc14a2 (solute carrier family 14 (urea transporter), member 2): involved in, IEA; IBA
- Slc12a1 (solute carrier family 12, member 1): acts upstream of or within, IMP PMID:17264314
- Aqp7 (aquaporin 7): involved in, IEA
- Slc14a1 (solute carrier family 14 (urea transporter), member 1): involved in, IEA; ISS; IBA; ISO

GO term: urea transmembrane transport
The process in which urea, the water-soluble compound H2N-CO-NH2, is transported from one side of a membrane to the other by means of some agent such as a transporter or pore.
Identifier: GO:0071918
Synonyms: urea membrane transport
Parent terms: is a urea transport; is a transmembrane transport
